PMC3091762__F9
Homo sapiens, Harmonizome dataset PFOCR Pathway Figure Associations 2024

IPA representation of the complement system pathway enriched in cluster 6, 3 hours post-infestation with P (Pathway Figure Optical Character Recognition, )

Study: PMC3091762
Link: https://pfocr.wikipathways.org/figures/PMC3091762__F9.html
Set type: pathway
Association: protein-pathway associations extracted from figures in published literature
Measurement: association by literature curation

Genes (9):
- C2 (complement C2)
- C4A (complement C4A (Chido/Rodgers blood group))
- C4B (complement C4B (Chido/Rodgers blood group))
- C5 (complement C5)
- C6 (complement C6)
- C7 (complement C7)
- CD59 (CD59 molecule (CD59 blood group))
- CR1 (complement C3b/C4b receptor 1 (Knops blood group))
- CR2 (complement C3d receptor 2)
